LIG1
Homo sapiens, miEAA, NPInter mature

microRNAs (13):
- hsa-miR-449b-3p
- hsa-miR-34a-3p
- hsa-miR-199b-5p
- hsa-miR-103a-2-5p
- hsa-miR-324-3p
- hsa-miR-34c-5p
- hsa-miR-1224-3p
- hsa-miR-9-5p
- hsa-miR-149-3p
- hsa-miR-199a-5p
- hsa-miR-615-3p
- hsa-miR-4458
- hsa-miR-449a
